Organism: Homo sapiens
Source: miEAA, GO Annotations indirect mature

microRNAs (10):
- hsa-miR-221-3p
- hsa-miR-335-5p
- hsa-miR-615-3p
- hsa-miR-143-3p
- hsa-miR-10b-5p
- hsa-miR-99b-5p
- hsa-miR-26b-5p
- hsa-miR-16-5p
- hsa-miR-186-5p
- hsa-miR-34a-5p

microRNA set: protein transport along microtubule (GO:0098840)
